Organism: Homo sapiens
Source: Harmonizome dataset TargetScan Predicted Nonconserved microRNA Targets
Set type: microRNA
Association: target gene-microRNA associations predicted using nonconserved miRNA seed sequences
Measurement: association by computational motif search

Genes (297):
ZNF595, PTCD3, SYK, RFPL1, NAA20, SPAG17, HNRNPA1L2, GAPVD1, DENND1B, CKAP2, TFCP2, MYOT, KCNK1, MRPL43, MOXD1, GALNTL6, SIMC1, SEPSECS, TLCD4-RWDD3, PHF14, ICE2, CDK1, HHEX, VPS4B, STT3A,
FRMD3, CXorf51A, SCML2, SLC9C2, GATB, SUN1, SOWAHD, HDAC9, ATP5PB, IL23A, AGMO, SOSTDC1, MYLK, PELI2, TRPC5, DCAF1, ULBP2, PHLDB2, DNAJB14, RNF41, MANSC1, PIGN, AGTR2, GCFC2, RELL1,
STIM1, ATP6V0D2, ELMOD2, UGT2B4, FSHB, FCGR2A, NEU3, NDUFA5, ZNF704, CREB3L2, TFB1M, SAGE1, DNAJA3, ZNF711, CAPN7, ZNF345, ITGBL1, ITGA6, CEP76, OPA1, MAGEC1, WWP2, ACAD9, DYM, EIF4EBP2,
SPTY2D1, FCGR2B, GOLM2, ZNF492, TEK, KIN, TIMP2, IKBIP, ZSCAN26, VPS13B, NOL10, CHL1, SESN1, PHF24, UBE2E1, FCHO2, ACVR2A, PTCHD4, SGIP1, MLANA, UCP3, PLAGL2, TPI1, STAMBP, CCDC6,
DCAF17, NDUFS1, ANKH, DYTN, IVD, NUMB, PURB, VPS36, SNX18, CPLANE1, LY75-CD302, CD302, AFG2A, ZNF12, S1PR3, MBD1, TMPRSS11BNL, TTC17, SNRNP200, PHF20, RFX7, TPM3, EIF5A2, DENND5A, SLC24A2,
C11orf87, SLC22A15, PABPC5, TBC1D8B, PGA4, PGA5, RAP2A, UBXN6, PGA3, NALCN, ZIC5, HECTD3, KIF25, NHEJ1, COL15A1, TBXA2R, ZNF419, MORC3, SH3BGR, KCNT2, ASAH1, SECISBP2L, DKK3, JPT1, BAHCC1,
CFAP418, POGZ, SPRED1, TGFB3, SYN3, PHTF2, MAGEB2, OGG1, HCCS, ZSCAN12, LACC1, BPTF, NEUROD6, C6orf120, ASB9, FNBP1L, KDM1B, KCTD7, DIAPH2, ALG9, CAMSAP2, FMO1, PON2, COPS2, AIDA,
ZNF460, PSG6, PPP1R3C, KLB, GIMAP8, HTR2C, CRIPT, PCDHA7, PCDHA9, PCDHA8, PCDHA5, POMP, PCDHA6, PCDHA1, PCDHA3, PCDHA2, KLF15, PCDHAC2, PCDHA4, UBE2E2, RBM4, MARK3, ANKMY2, PARN, SHTN1,
PNO1, TIMM10B, PCDHAC1, PCDHA10, GTF2H1, PCDHA13, PCDHA12, PCDHA11, NEDD1, VBP1, TMEM65, FRMD7, FAM43B, IFRD1, JRK, KIAA0232, IMPG2, MARK1, KDM4A, SLC4A5, TLE3, DNAJC10, IDH1, KDM5C, HMMR,
GRIA1, CPAP, ALCAM, MIMS2, TMEM181, LAPTM5, CENPU, IPO11, CYREN, ALDH1L2, PDE10A, TSEN15, SERPINA5, AMPH, PRKG1, COX16, AKIP1, TTC21B, ZNF273, CAPRIN1, ROCK2, RALGAPB, STAM, SYNJ2BP-COX16, CLEC12B,
CREBL2, PDCD6IP, ZNF764, NFASC, ACAP2, DMAC1, JKAMP, FSCB, FUT8, FEM1A, TDRD6, BORA, AHRR, PARP14, ZFAND6, NLRP1, VPS72, PATL1, MYCBP, AFAP1L2, VPS45, CREG1, TM4SF4, SACK1D, DDO,
COLGALT2, GPR137B, PAPOLB, WDFY2, ACSM5, RBM7, TMCO4, FAM81A, TNRC6C, SLC15A1, ZNF547, DICER1, DKK2, ZNF135, CCSAP, PRELID2, SLA2, SAR1B, MDH1, PTEN, DRC9, ABCA13

Set: hsa-miR-649
microRNA 649. microRNAs (miRNAs) are short (20-24 nt) non-coding RNAs that are involved in post-transcriptional regulation of gene expression in multicellular organisms by affecting both the stability and translation of mRNAs. miRNAs are transcribed by RNA polymerase II as part of capped and polyadenylated primary transcripts (pri-miRNAs) that can be either protein-coding or non-coding. The primary transcript is cleaved by the Drosha ribonuclease III enzyme to produce an approximately 70-nt stem-loop precursor miRNA (pre-miRNA), which is further cleaved by the cytoplasmic Dicer ribonuclease to generate the mature miRNA and antisense miRNA star (miRNA*) products. The mature miRNA is incorporated into a RNA-induced silencing complex (RISC), which recognizes target mRNAs through imperfect base pairing with the miRNA and most commonly results in translational inhibition or destabilization of the target mRNA. The RefSeq represents the predicted microRNA stem-loop. [provided by RefSeq, Sep 2009] (NCBI Entrez Gene Database, 693234)
Link: http://www.targetscan.org/cgi-bin/targetscan/vert_70/targetscan.cgi?mirg=hsa-miR-649
